Ribosome Binding (GO:0043022)
Homo sapiens, Enrichr library GO Molecular Function 2026

Set type: genes annotated to a Gene Ontology molecular function
Resource: http://www.geneontology.org/

Genes (94):
ABCE1, ABCF1, ANG, BAG6, C1QBP, CCDC47, CPEB1, CPEB2, CPEB3, CPEB4, CPSF6, DAP, DAPL1, DDX3X, DHX29, DHX33, DHX9, DNAJC2, EEF2, EFL1, EIF1, EIF1B, EIF2A, EIF2S1, EIF3C,
EIF6, ERAL1, ERI1, ETF1, FMR1, G3BP1, GEMIN5, GTPBP6, GUF1, HABP4, IFRD2, IGHMBP2, LARP1, LTN1, MAIP1, MALSU1, MAP3K20, MCTS1, MRRF, MTIF2, MTIF3, MTOR, MTRES1, MTRFR, NAA10,
NAA15, NAA16, NCLN, NEMF, NMD3, NME1, NOMO1, NOMO2, NOMO3, NPM1, OXA1L, PELO, PTCD3, PYM1, RACK1, RBFA, RBM3, RICTOR, RPSA, SBDS, SEC61A1, SEC61A2, SEC61B, SEC61G, SERBP1,
SHFL, SLFN12, SLFN14, SRP19, SRP68, SRP72, TACO1, TMCO1, TMEM147, TMEM223, TTC5, UNG, UQCC5, USP16, YTHDF1, YTHDF3, ZC3H12A, ZNF574, ZNF598
